Gene list: sub-surface cisterna
Species: Homo sapiens
Database: Enrichr library Jensen COMPARTMENTS
Set type: proteins located in a subcellular compartment
Resource: http://compartments.jensenlab.org/

Genes (29):
CALM2, CHL1, GRIN2B, SNAI2, CSN3, MARCHF7, GJB2, KCNB1, CALM3, RBFOX3, CALB2, GNRH1, CALM1, RYR3, NRG2, RYR2, CALB1, ADRA2A, RYR1, SLC26A5, TMBIM4, SDF4, ERBB4, GJB1, CAMK4,
SAMHD1, CMPK1, JPH3, NAA60
